Melanocytes lineage-specific antigen GP100 (PMEL)
Therapeutic Target Database, successful target

Gene: PMEL
Synonyms: Silver locus protein homolog; SILV; Premelanosome protein; PMEL17; P100; P1; Melanomaassociated ME20 antigen; Melanoma-associated ME20 antigen; Melanocyte protein Pmel 17; Melanocyte protein PMEL; Mbeta; ME20S; ME20M; ME20-M; D12S53E
Function: Involved in the maturation of melanosomes from stage I to II. The transition from stage I melanosomes to stage II melanosomes involves an elongation of the vesicle, and the appearance within of distinct fibrillar structures. Release of the soluble form, ME20-S, could protect tumor cells from antibody mediated immunity. Plays a central role in the biogenesis of melanosomes.

Drugs by highest clinical status
Approved: Tebentafusp (modulator)
Phase 3: Multi-epitope peptide melanoma vaccine; Melanoma vaccine
Phase 2: Gp100:209-217(210M) peptide vaccine; Multi-epitope tyrosinase/gp100 vaccine
Phase 1: AE-08
Discontinued in Phase 2: Melanoma vaccine (ALVAC)
